Organism: Homo sapiens
Source: Human Phenotype Ontology gene annotations

Genes with this phenotype in their diseases (29):
- ATR (ATR checkpoint kinase): Seckel syndrome (ORPHA:808, frequent)
- ATRIP (ATR interacting protein): Seckel syndrome (ORPHA:808, frequent)
- BCR (BCR activator of RhoGEF and GTPase): Distal 22q11.2 microdeletion syndrome (ORPHA:261330, frequent)
- CENPE (centromere protein E): Seckel syndrome (ORPHA:808, frequent)
- CEP152 (centrosomal protein 152): Seckel syndrome (ORPHA:808, frequent)
- CEP295 (centrosomal protein 295): Seckel syndrome (ORPHA:808, frequent)
- CEP63 (centrosomal protein 63): Seckel syndrome (ORPHA:808, frequent)
- COX7B (cytochrome c oxidase subunit 7B): Microphthalmia with linear skin defects syndrome (ORPHA:2556, occasional)
- CPAP (centrosome assembly and centriole elongation protein): Seckel syndrome (ORPHA:808, frequent)
- CRKL (CRK like proto-oncogene, adaptor protein): Distal 22q11.2 microdeletion syndrome (ORPHA:261330, frequent)
- CUL4B (cullin 4B): X-linked intellectual disability, Cabezas type (ORPHA:85293, very frequent)
- DHCR24 (24-dehydrocholesterol reductase): Desmosterolosis (ORPHA:35107, frequent)
- DNA2 (DNA replication helicase/nuclease 2): Seckel syndrome (ORPHA:808, frequent)
- HCCS (holocytochrome c synthase): Microphthalmia with linear skin defects syndrome (ORPHA:2556, occasional)
- HYMAI (hydatidiform mole associated and imprinted): Paternal uniparental disomy of chromosome 6 syndrome (ORPHA:96191, very frequent)
- MAPK1 (mitogen-activated protein kinase 1): Distal 22q11.2 microdeletion syndrome (ORPHA:261330, frequent)
- MGAT2 (alpha-1,6-mannosyl-glycoprotein 2-beta-N-acetylglucosaminyltransferase): MGAT2-CDG (ORPHA:79329, occasional)
- NDUFB11 (NADH:ubiquinone oxidoreductase subunit B11): Microphthalmia with linear skin defects syndrome (ORPHA:2556, occasional)
- NIN (ninein): Seckel syndrome (ORPHA:808, frequent)
- NSMCE2 (NSE2 SUMO ligase component of SMC5/6 complex): Seckel syndrome (ORPHA:808, frequent)
- NUP85 (nucleoporin 85): Seckel syndrome (ORPHA:808, frequent)
- PCNT (pericentrin): Seckel syndrome (ORPHA:808, frequent)
- PLAGL1 (PLAG1 like zinc finger 1): Paternal uniparental disomy of chromosome 6 syndrome (ORPHA:96191, very frequent)
- PLK4 (polo like kinase 4): Seckel syndrome (ORPHA:808, frequent)
- POR (cytochrome p450 oxidoreductase): Congenital adrenal hyperplasia due to cytochrome P450 oxidoreductase deficiency (ORPHA:95699, occasional)
- RAC1 (Rac family small GTPase 1): Microcephaly-corpus callosum and cerebellar vermis hypoplasia-facial dysmorphism-intellectual disability syndrome (ORPHA:500159, occasional)
- RBBP8 (RB binding protein 8, endonuclease): Seckel syndrome (ORPHA:808, frequent)
- SLC26A2 (solute carrier family 26 member 2): Multiple epiphyseal dysplasia type 4 (ORPHA:93307, occasional)
- TRAIP (TRAF interacting protein): Seckel syndrome (ORPHA:808, frequent)

Further genes annotated to more specific terms (130):
PLXNA1, PIGB, AHDC1, ZNF407, CDH11, SMG9, LAS1L, MLXIPL, EIF2S3, PGBD5, SETBP1, FLI1, CREBBP, SMS, NAV3, FGD1, KAT6A, RERE, PIK3CA, CACHD1, ARVCF, WBP4, WWOX, RDH11, SLC32A1,
EFTUD2, EP300, TMEM94, MAP2K1, PTPRF, MAPRE2, KCTD1, CHD7, MAN2C1, AMOTL1, DPYD, VPS13B, GJA1, B4GALT7, OTUD5, KDM6A, DOCK7, PIGQ, JMJD1C, MAP2K2, TRIP12, SMOC1, VPS53, COL3A1, KRAS,
SEC24C, PGM2L1, NOTCH2, BICRA, ZFX, BORCS8, TWIST1, HIRA, HS2ST1, COL2A1, ZEB2, CAPRIN1, TPRKB, FN1, HMX1, MED16, NSD2, UFC1, JKAMP, HBA2, RNU4-2, ZSCAN10, ABHD5, KMT2D, CNTNAP2,
PIGY, HBA1, GRIA3, SPEN, SIN3A, BRAF, GP1BB, RREB1, SEMA3E, PRR12, SRRM2, HDAC8, UFD1, HIVEP2, IL1RAPL1, ZMYM2, SCARF2, PGAP3, ERI1, PHIP, RNU5B-1, PHF6, WARS1, HNRNPH1, HYAL2,
SMAD4, FIG4, NR2F1, SMARCD1, CDC42BPB, TBX1, WSB2, CDC6, BMP4, POLR3A, GPC3, ELN, KMT2B, UGDH, EBF3, KMT2C, RECQL, WDR4, RBM10, EHMT1, TBL1XR1, COMT, PIGL, SLC35C1, HRAS,
ESCO2, MED25, FGFR2, BUB1, PIGA

Phenotype: Abnormal earlobe morphology
An abnormality of the lobule of pinna.
Identifier: HP:0000363
Synonyms: Abnormal earlobe; Abnormal lobe of ear; Abnormality of auricular lobule; Abnormality of ear lobe; Abnormality of earlobe; Abnormality of lobulus auriculae
Parent terms: is a Abnormal pinna morphology
Child terms with annotated genes: Large earlobe (47); Aplasia/Hypoplasia of the earlobes (63); Attached earlobe (7); Anterior creases of earlobe (8); Uplifted earlobe (28); Cleft earlobe (5); Linear earlobe crease (1)
